GO term: negative regulation of mitotic spindle elongation
Species: Candida dubliniensis CD36
Database: Gene Ontology annotations
Description: Any process that stops, prevents or reduces the frequency, rate or extent of mitotic spindle elongation.
Identifier: GO:1902845
Synonyms: down regulation of mitotic spindle elongation; down regulation of spindle elongation during mitosis; down-regulation of mitotic spindle elongation; down-regulation of spindle elongation during mitosis; downregulation of mitotic spindle elongation; downregulation of spindle elongation during mitosis
Parent terms: is a negative regulation of cell cycle process; is a regulation of mitotic spindle elongation
Regulates: negatively regulates mitotic spindle elongation
Aspect: biological process
Evidence codes: IEA electronic annotation

Genes annotated directly (1):
- CDC28 (cyclin-dependent serine/threonine-protein kinase): acts upstream of or within, IEA
